Set: Lung v1-L1-Myofibroblast
Species: Homo sapiens
Database: Enrichr library Azimuth 2023
Set type: marker genes of a cell type
Resource: https://azimuth.hubmapconsortium.org/

Genes (9):
COL1A2 ITGBL1 LTBP1 COL6A3 CALD1 ASPN COL3A1 BGN POSTN
